Relations of Homo sapiens SORBS3 in MSigDB transcription factor motif sets, through Pathway Commons

SORBS3 has its expression controlled by BPTF; EBF2; FOXO4; MAZ; REPIN1; SREBF1; TCF3.